Disease: juvenile myoclonic epilepsy 10
Species: Saccharomyces cerevisiae S288C
Database: Alliance of Genome Resources disease annotations
Description: A juvenile myoclonic epilepsy that has material basis in heterozygous mutation in ICK on chromosome 6p12.1.
Identifier: DOID:0111325
Synonyms: EJM10
Parent terms: is a juvenile myoclonic epilepsy
Evidence codes: IEA electronic annotation

Associated genes (1):
- IME2 (protein kinase IME2): implicated via orthology, IEA based on CILK1 (Hsa)
